TG(20:1(11Z)/18:1(11Z)/20:4(8Z,11Z,14Z,17Z))
Homo sapiens, Harmonizome dataset HMDB Metabolites of Enzymes

Link: http://www.hmdb.ca/metabolites/HMDB50485
Set type: metabolite
Association: protein-metabolite associations by manual literature curation
Measurement: association by literature curation

Genes (34):
- APOA1 (apolipoprotein A1)
- APOA4 (apolipoprotein A4)
- APOA5 (apolipoprotein A5)
- APOB (apolipoprotein B)
- APOC3 (apolipoprotein C3)
- APOE (apolipoprotein E)
- CD36 (CD36 molecule (CD36 blood group))
- CEL (carboxyl ester lipase)
- CES1 (carboxylesterase 1)
- CETP (cholesteryl ester transfer protein)
- CPT1A (carnitine palmitoyltransferase 1A)
- CPT1B (carnitine palmitoyltransferase 1B)
- CPT2 (carnitine palmitoyltransferase 2)
- DGAT1 (diacylglycerol O-acyltransferase 1)
- DGAT2 (diacylglycerol O-acyltransferase 2)
- LIPA (lipase A, lysosomal acid type)
- LIPC (lipase C, hepatic type)
- LIPE (lipase E, hormone sensitive type)
- LIPF (lipase F, gastric type)
- LIPG (lipase G, endothelial type)
- LPL (lipoprotein lipase)
- MGLL (monoglyceride lipase)
- MOGAT1 (monoacylglycerol O-acyltransferase 1)
- MOGAT2 (monoacylglycerol O-acyltransferase 2)
- MOGAT3 (monoacylglycerol O-acyltransferase 3)
- MTTP (microsomal triglyceride transfer protein)
- P4HB (prolyl 4-hydroxylase subunit beta)
- PLB1 (phospholipase B1)
- PNLIP (pancreatic lipase)
- PNLIPRP1 (pancreatic lipase related protein 1)
- PNLIPRP2 (pancreatic lipase related protein 2 (gene/pseudogene))
- PNPLA3 (patatin like domain 3, 1-acylglycerol-3-phosphate O-acyltransferase)
- PNPLA4 (patatin like domain 4, phospholipase and triacylglycerol lipase)
- SLC27A1 (solute carrier family 27 member 1)
